# Natural Killer cell:Peripheral Blood

Organism: Homo sapiens
Source: Enrichr library CellMarker Augmented 2021
Set type: marker genes of a cell type
Resource: http://biocc.hrbmu.edu.cn/CellMarker/

Genes (20):
- FCGR3A (Fc gamma receptor IIIa)
- CD160 (CD160 molecule)
- GNLY (granulysin)
- CD3D (CD3 delta subunit of T-cell receptor complex)
- PTPRC (protein tyrosine phosphatase receptor type C)
- NKG7 (natural killer cell granule protein 7)
- KLRC1 (killer cell lectin like receptor C1)
- CD3E (CD3 epsilon subunit of T-cell receptor complex)
- FCGR3B (Fc gamma receptor IIIb)
- CCL3 (C-C motif chemokine ligand 3)
- KLRD1 (killer cell lectin like receptor D1)
- CD247 (CD247 molecule)
- CD3G (CD3 gamma subunit of T-cell receptor complex)
- CXCR6 (C-X-C motif chemokine receptor 6)
- KLRK1 (killer cell lectin like receptor K1)
- KLRB1 (killer cell lectin like receptor B1)
- ITGA1 (integrin subunit alpha 1)
- KLRF1 (killer cell lectin like receptor F1)
- GZMB (granzyme B)
- NCAM1 (neural cell adhesion molecule 1)
